Organism: Homo sapiens
Source: miEAA, HMDD precursor

microRNAs (4):
- hsa-mir-181a-2
- hsa-mir-205
- hsa-mir-21
- hsa-mir-34a

microRNA set: Carcinoma, Skin
